DRD1
Homo sapiens, miEAA, miRTarBase mature

microRNAs (2):
- hsa-miR-382-5p
- hsa-miR-504-5p
